Organism: Homo sapiens
Source: Harmonizome dataset DisGeNET Gene-Disease Associations
Set type: disease
Association: gene-disease associations curated from genetic association studies
Measurement: genetic association by data aggregation from genome-wide association and other genetic association studies

Genes (36):
ABCC8 PDCD1 SLC26A4 TNFRSF11A TG TXNRD2 ADRA2A TNFSF11 IL10 GDF1 TNFRSF11B IL6 CYP2C9 HOXD13 TPO TRH RNH1 TSHR GAD2 SERPINA7 SMUG1 IYD TNS3 PER2 ADRB1
SLC16A2 SHC3 UCP2 PTH CD274 TTR MTHFR MT-CYB PPP1R13L ALB RET

Gene list: Thyrotoxicosis
A thyroid gland disease that is characterized by excess thyroid hormone. (Human Disease Ontology, DOID_7997)
Link: https://www.disgenet.org/browser/0/1/0/C0040156
